Organism: Macaca mulatta
Source: Gene Ontology annotations
Aspect: biological process
Evidence codes: IBA biological aspect of ancestor; IEA electronic annotation

Genes annotated directly (5):
- C8H8orf88 (chromosome 8 C8orf88 homolog): involved in, IBA
- EIF4EBP1 (eukaryotic translation initiation factor 4E binding protein 1): involved in, IBA; IEA
- EIF4EBP2 (eukaryotic translation initiation factor 4E binding protein 2): involved in, IEA; IBA
- GIGYF1 (GRB10 interacting GYF protein 1): involved in, IBA
- GIGYF2 (GRB10 interacting GYF protein 2): involved in, IBA; IEA

Genes annotated directly: involved in, IEA (7):
- AGO2 (argonaute RISC catalytic component 2)
- EIF4E2 (eukaryotic translation initiation factor 4E family member 2)
- EIF4EBP3 (eukaryotic translation initiation factor 4E binding protein 3)
- LARP1 (La ribonucleoprotein 1, translational regulator)
- PAIP2 (poly(A) binding protein interacting protein 2)
- PAIP2B (poly(A) binding protein interacting protein 2B)
- TPR (translocated promoter region, nuclear basket protein)

Further genes annotated to more specific terms (3):
EIF2S1, EIF2AK4, HHEX

GO term: negative regulation of translational initiation
Any process that stops, prevents, or reduces the frequency, rate or extent of translational initiation.
Identifier: GO:0045947
Synonyms: down regulation of translational initiation; down-regulation of translational initiation; downregulation of translational initiation
Parent terms: is a regulation of translational initiation; is a negative regulation of translation
Regulates: negatively regulates translational initiation
Child terms with annotated genes: negative regulation of translational initiation in response to stress (2); negative regulation of cytoplasmic translational initiation (1)
